# charging

Organism: Homo sapiens
Source: Harmonizome dataset GeneRIF Biological Term Annotations
Set type: biological term
Association: gene-biological term associations from literature-supported statements describing functions of genes
Measurement: association by literature curation

Genes (9):
UBE2E2, MTOR, FARS2, UBE2Z, UBA1, RPTOR, MLST8, UBA6, CDC34
